Organism: Homo sapiens
Source: DisGeNET, all sources
Class: Congenital Abnormality

Score 0.1 to 0.3 (19):
BRAF CDH3 EDA KRAS KRT85 LMNA MAP2K2 SMARCA2 UROS ALX1 RECQL4 MBTPS2 RIPK4 SOX18 HR TTC7A FRAS1 UBE3B TWIST2

Disease: Absent eyebrow
UMLS: C0431448
